Organism: Homo sapiens
Source: miEAA, TransmiR Transcription factors precursor

microRNAs (15):
- hsa-mir-1296
- hsa-mir-6502
- hsa-mir-128-2
- hsa-mir-4442
- hsa-mir-16-2
- hsa-mir-636
- hsa-mir-4466
- hsa-mir-15b
- hsa-mir-15a
- hsa-mir-16-1
- hsa-mir-7-3
- hsa-mir-3648-2
- hsa-mir-613
- hsa-mir-3143
- hsa-mir-10396a

microRNA set: MLL-AF4
